Systemic Scleroderma
Homo sapiens, DisGeNET, all sources

UMLS: C0036421
Class: Disease or Syndrome

Score 0.3 or more (22):
IRF5, STAT4, CD247, TNIP1, PSORS1C1, COL1A2, CCN2, HLA-DQB1, RHOB, CCN1, SIRT1, HDAC5, S1PR5, ACTA2, FBN1, FLI1, FOSL2, NECTIN2, FSTL1, PHF21A, SIRT7, XYLT2

Score 0.1 to 0.3 (102):
- TGFBR1 (transforming growth factor beta receptor 1)
- CSF1 (colony stimulating factor 1)
- COL3A1 (collagen type III alpha 1 chain)
- PTPN22 (protein tyrosine phosphatase non-receptor type 22)
- HLA-DPB1 (major histocompatibility complex, class II, DP beta 1)
- PAH (phenylalanine hydroxylase)
- TNFAIP3 (TNF alpha induced protein 3)
- BLK (BLK proto-oncogene, Src family tyrosine kinase)
- DNASE1L3 (deoxyribonuclease 1L3)
- ITGAM (integrin subunit alpha M)
- LMNA (lamin A/C)
- NOTCH4 (notch receptor 4)
- PXK (PX domain containing serine/threonine kinase like)
- IL12RB2 (interleukin 12 receptor subunit beta 2)
- LBR (lamin B receptor)
- NFKB1 (nuclear factor kappa B subunit 1)
- SOX5 (SRY-box transcription factor 5)
- TYK2 (tyrosine kinase 2)
- WRN (WRN RecQ like helicase)
- TNPO3 (transportin 3)
- KIAA0319L (KIAA0319 like)
- JAZF1 (JAZF zinc finger 1)
- ACR (acrosin)
- AGER (advanced glycosylation end-product specific receptor)
- CHRM5 (cholinergic receptor muscarinic 5)
- CLCNKB (chloride voltage-gated channel Kb)
- COL1A1 (collagen type I alpha 1 chain)
- CRP (C-reactive protein)
- CSK (C-terminal Src kinase)
- CYP21A2 (cytochrome P450 family 21 subfamily A member 2)
- DGKQ (diacylglycerol kinase theta)
- ACE (angiotensin I converting enzyme)
- DDX6 (DEAD-box helicase 6)
- EDN1 (endothelin 1)
- FN1 (fibronectin 1)
- GRB2 (growth factor receptor bound protein 2)
- GRB10 (growth factor receptor bound protein 10)
- HFE (homeostatic iron regulator)
- HLA-DPA1 (major histocompatibility complex, class II, DP alpha 1)
- HLA-DQB2 (major histocompatibility complex, class II, DQ beta 2)
- HLA-DRA (major histocompatibility complex, class II, DR alpha)
- HLA-DRB1 (major histocompatibility complex, class II, DR beta 1)
- HSPA1L (heat shock protein family A (Hsp70) member 1 like)
- IFNG (interferon gamma)
- IL1A (interleukin 1 alpha)
- IL1B (interleukin 1 beta)
- IL4 (interleukin 4)
- IL6 (interleukin 6)
- CXCL8 (C-X-C motif chemokine ligand 8)
- IL10 (interleukin 10)
- IL12RB1 (interleukin 12 receptor subunit beta 1)
- IL13 (interleukin 13)
- IL17A (interleukin 17A)
- SMAD3 (SMAD family member 3)
- MMP1 (matrix metallopeptidase 1)
- MSH5 (mutS homolog 5)
- NAB1 (NGFI-A binding protein 1)
- NCF2 (neutrophil cytosolic factor 2)
- POLD1 (DNA polymerase delta 1, catalytic subunit)
- PTPN11 (protein tyrosine phosphatase non-receptor type 11)
- CCL2 (C-C motif chemokine ligand 2)
- SLC12A3 (solute carrier family 12 member 3)
- TGFB1 (transforming growth factor beta 1)
- TIMP1 (TIMP metallopeptidase inhibitor 1)
- TLR4 (toll like receptor 4)
- TNF (tumor necrosis factor)
- TNXB (tenascin XB)
- UROD (uroporphyrinogen decarboxylase)
- UROS (uroporphyrinogen III synthase)
- VEGFA (vascular endothelial growth factor A)
- WHR1 (winged helix repair factor 1)
- ATG5 (autophagy related 5)
- SMG7 (SMG7 nonsense mediated mRNA decay factor)
- IKZF2 (IKAROS family zinc finger 2)
- ANKS1A (ankyrin repeat and sterile alpha motif domain containing 1A)
- ESYT1 (extended synaptotagmin 1)
- LEMD3 (LEM domain containing 3)
- SS18L1 (SS18L1 subunit of BAF chromatin remodeling complex)
- CDHR5 (cadherin related family member 5)
- SLC29A3 (solute carrier family 29 member 3)
- RNPC3 (RNA binding region (RNP1, RRM) containing 3)
- GSDMB (gasdermin B)
- AVEN (apoptosis and caspase activation inhibitor)
- PRR12 (proline rich 12)
- ARHGAP31 (Rho GTPase activating protein 31)
- PHRF1 (PHD and ring finger domains 1)
- NUP85 (nucleoporin 85)
- LRMDA (leucine rich melanocyte differentiation associated)
- ZC3H10 (zinc finger CCCH-type containing 10)
- RBM45 (RNA binding motif protein 45)
- PSORS1C2 (psoriasis susceptibility 1 candidate 2)
- SAMD9L (sterile alpha motif domain containing 9 like)
- LINC00305 (long independently transcribed non-coding RNA 305)
- GSDMA (gasdermin A)
- LINC01924 (long independently transcribed non-coding RNA 1924)
- TPI1P2 (triosephosphate isomerase 1 pseudogene 2)
- HLA-DPA2 (major histocompatibility complex, class II, DP alpha 2 (pseudogene))
- AP4B1-AS1 (AP4B1 antisense RNA 1)
- MUC22 (mucin 22)
- MSH5-SAPCD1 (MSH5-SAPCD1 readthrough (NMD candidate))
- IL12A-AS1 (IL12A antisense RNA 1)
- LINC01500 (long independently transcribed non-coding RNA 1500)

Score below 0.1, mostly text-mined (855):
CTLA4, ICAM1, IFNA1, IFNA13, TOP1, FOXP3, CAV1, HGF, HLA-DQA1, IL2, MMP9, NOS3, PF4, TNFSF13B, BTG3, ACTB, CD19, MUC1, PPARG, MAPK1, CCL18, CD226, MMRN1, MIR21, AIF1,
MS4A1, HLA-C, CXCL10, SPARC, ADIPOQ, IL22, KRT20, AGT, FAS, CD40, EGF, ENG, FLII, GEM, TNC, IRAK1, KIR3DL1, LGALS3, SMAD2, MMP2, MMP12, PLAU, STAT3, TGFBI, POSTN,
DKK1, BANK1, IL21, FAM167A, TSSK1B, IL33, MIR155, MIR29A, BCL2, CD22, CD28, CD34, CD40LG, CDH11, CENPA, CRK, MAPK14, DECR1, FBL, FGF2, HIF1A, IGFBP3, SMAD7, MMP3, SERPINE1,
MAPK3, CCL5, SELE, SFTPD, TRIM21, THBS1, TNFSF4, VWF, AIMP2, TNFSF14, KL, GRAP2, GDF15, AHSA1, RNF19A, POLDIP2, TLR9, TSLP, HT, PSS, AGTR1, AKT1, CASP1, CD69, CD70,
CENPB, CHI3L1, CCR7, DCN, EDNRA, EGFR, EGR1, ESR1, FCGR3A, MTOR, GATA3, GRN, HLA-A, HLA-B, HLA-G, IL2RA, IL6ST, CXCR2, IL13RA1, IL18, IRF7, KIR2DS1, MIF, PDGFRB, PLG,
PLOD2, EXOSC10, PTGS2, PTPRC, PTX3, CCL21, CXCL12, SELL, SELP, SNRNP70, SPP1, SRF, TRBV20OR9-2, TGFB2, TGFBR2, TLR2, CXCR4, TNFRSF14, CEBPZ, CXCL13, POLR3A, IL23A, CYCS, COL18A1, NLRP3,
SLCO6A1, IL23R, IFNL1, GSTK1, MUC5B, KIR2DS2, NAT2, ADAM8, NR0B1, ALOX5, AQP3, ATM, BCL6, BLM, KLF5, CASP3, SERPINH1, CD14, CD86, CD58, CD68, CEL, CENPC, CCR6, CCR8,
COMP, CSF2, CTNNB1, CYP2B6, CYP2D6, DNMT1, DPP4, EDNRB, EPHB2, EZH2, PTK2B, FCGR3B, FCN2, FOS, FOSB, ACKR1, GABPA, GPI, CXCR3, GSTM1, GSTT1, GTF2I, GZMA, HLA-DRB5, HRAS,
IRF8, IFN1@, IFNAR1, IGFBP5, IL1R1, IL1RN, IL16, ISG20, ITGA5, ITGB2, JUN, JUNB, JUND, KCNA5, KIR2DL2, KIR3DL2, KLK1, KRT7, LEP, LGALS9, LOX, SMAD4, MCAM, MECP2, MET,
MPO, MPZ, MYBL2, NFE2L2, GNE, NOS2, TNFRSF11B, P4HB, PDGFA, PDGFRA, SERPINF1, PI3, SERPINE2, PIK3CA, PIK3CB, PIK3CD, PIK3CG, PLAUR, SERPINF2, PMP22, PRTN3, RARRES2, REN, ROS1, S100A4,
S100A7, S100A9, CCL7, CX3CL1, SDC2, SLPI, SRY, RO60, TAGLN, TAL1, TAP1, TAP2, THY1, TIMP2, TNFRSF1B, TNNC1, TP53, TRAF6, TWIST1, VCAM1, VDR, FGF23, DHX16, IKBKG, PDE5A,
TNFSF10, CD163, DDX46, LRPPRC, HAX1, SLC27A5, ADAMTS13, TSSK2, HPGDS, ICOS, TBX21, NOX4, IL21R, EGFL7, TLR7, TLR8, SCLY, GDE1, DDX19A, WDR11, RETN, SMOC1, SEMA4A, ATP8B4, ZBP1,
PARP9, IL17F, DBA2, PLD4, MIR126, MIR150, MIR196A1, CCR2, SERPINA3, ABL1, ACACA, ACP3, ACTG1, ACTG2, ACVRL1, ADA, ADORA2A, PARP1, APLNR, ALB, ALDH3A2, ALOX5AP, ANGPT1, ANGPT2, ANXA1,
AIRE, APOE, APOH, AQP1, AR, ABCC6, RHOA, RHOC, ATF3, BGN, BMP6, BMPR2, BPI, BST2, CALCA, CAPG, CAST, CAT, RUNX3, CBL, CD1A, CD1D, TNFRSF8, CD36, CD44,
CD72, CDC42, CDH5, CDK5, CDK6, CDKN2A, CDSN, CENPE, CHRM3, CCR3, LTB4R, CNR1, CNR2, CRYGD, CST3, CST4, NKX2-5, CTSG, CTSV, CYBA, CYBB, CYP1A1, CYP2C9, DDT, DLAT,
DNAH5, ATN1, DSG2, HBEGF, ECE1, EDA, EGR2, EGR3, EIF2B1, ELANE, EP300, EPHA1, ETS1, F2R, F8, FCGR2A, FCGR2B, FGF6, VEGFD, FKBP1A, FOXC1, FOXO3, FLNB, FLT1, FLT4,
FOLR2, FPR2, GAB1, GCHFR, GLB1, GLI1, GSK3B, GYPA, HCL2, HDC, HLA-DMA, HLA-DMB, HLA-DOA, HLA-DPB2, HMGB1, HOXA9, HOXD13, HP, HPRT1, HSPA4, HSP90AA1, HSP90AB1, HSPG2, HTR2A, ICAM2,
ID2, IFI16, IFIT1, IFNAR2, IGF1, IL1RAP, IL2RB, IL3, IL6R, IL7R, IL9, IL10RB, IL11, IL12A, IL13RA2, TNFRSF9, IDO1, IRF4, ITGA2, ITGAL, ITGAV, ITGB3, ITGB5, ITGB8, JAK1,
JAK2, KDR, KIR2DL3, KIR2DS3, KLRB1, KNG1, KRAS, KRT1, LAG3, LGALS7, LIF, LIFR, LOXL2, LTA, SMAD1, MBD1, MBL2, CD46, MEFV, MFGE8, KITLG, MIP, KMT2A, MMP10, MMP14,
MNAT1, MTR, MSN, MSR1, MT1G, MT3, MT-CO2, MTHFR, MUC2, MX1, MYB, MYBPH, MYC, NDN, NFIC, NFIX, NOS1, NOTCH1, NPPB, YBX1, DDR2, OAS2, OXCT1, P2RX7, PAK3,
PAM, REG3A, PCBD1, PCM1, PDCD1, PDE4A, PDGFB, ENPP2, PGF, PGGT1B, PGM1, ABCB1, SERPINA1, PIK3C2B, PLAT, POMC, PRKCA, PRKCB, PRKCD, PRKG1, MAP2K7, EIF2AK2, PRL, WNK3, PSMB6,
PTBP1, PTEN, PTGIR, PVR, PXN, RAC1, RAG2, RELA, RHCE, RNASE3, ROCK1, RORC, RXRB, S100A6, SCN9A, CCL17, CCL19, CCL24, CCL25, CXCL6, CXCL11, CXCL5, XCL1, SDC1, SDHC,
SELPLG, SFRP1, SFRP4, SFTPB, ST6GAL1, ST3GAL1, SLC6A4, SLC11A1, SLC25A1, SNAI2, SMN1, SMN2, SIGLEC1, SOAT1, SOD1, SOD3, SOX2, SP1, SPG7, SRPK2, SSB, STAT5A, STAT5B, STAT6, SULT1E1,
SYT1, TAC1, ADAM17, TBX1, TRB, TEK, TERC, TG, TIMP3, TIMP4, TLR3, TLR5, TM7SF2, TNFRSF1A, TPI1, TPO, CRISP2, TRPC1, TSHR, TSPY1, TTN, TNFRSF4, TXN, SUMO1, SCGB1A1,
EZR, VIM, VIP, VIPR2, VTN, WNT1, WNT3, XRCC1, XRCC4, YY1, PTP4A1, EOS, ARHGEF5, CDR3, H4C9, AXIN2, H4C1, H4C4, H4C6, H4C12, H4C11, H4C3, H4C8, H4C2, H4C5,
H4C13, H4C14, LTBP4, NR0B2, MMP23B, MMP23A, FCN3, USO1, RTCA, SSNA1, OASL, MBTPS1, TNFSF13, TNFRSF10B, NRP2, NRP1, PTLAH, CDK5R1, ASAP2, APLN, EIF2B4, EIF2B2, EIF2B5, EIF2S2, TIMELESS,
MBD4, SPAG9, OSMR, SLC33A1, MSC, COPB2, KLF4, SLIT2, UBE4A, PPIG, PLAA, TSIX, FHL5, ROCK2, CXCL14, SEMA3E, BMS1, MAGI2, TNFSF15, EBI3, CDK2AP2, ZMPSTE24, UBE4B, SEMA3A, EMG1,
TAB1, NXF1, SEMA4D, ZNRD2, RPP38, UTP14A, CCL27, MRPS30, UTS2, PAPOLA, RNPS1, SUB1, SPIN1, LIAS, CNTRL, RPP14, CDC42EP1, WIF1, TREX1, ACOT7, PDAP1, TUSC2, NID2, NLRP1, SMG1,
KDM6B, ACSBG1, PLCL2, BICD2, ICOSLG, SYNE1, SIRT3, CBX5, MMD, SEC14L2, RBFOX2, SMUG1, FAM215A, PLD3, IL17RA, POLR1A, TSKU, LRIT1, PRPF31, ERAL1, GREM1, HAVCR1, DNAI1, BBC3, IL17B,
RBMS3, DLL1, TRBV28, TRBV20-1, TRBV3-1, LAMTOR2, FLVCR1, RGCC, SETD2, TBK1, TRPM5, IL19, EFEMP2, KLK12, DUOX2, MBL3P, ASAP1, TAS2R13, SOST, TNFRSF12A, CSAD, OTUD6B, RTRAF, SF3B6, CD244,
DUOX1, ROBO4, FBLIM1, FAM20A, MTPAP, SLC47A1, CHRNA9, CARMIL1, HHAT, IFT122, IL26, DOK5, DIABLO, GOPC, CD248, SMURF1, MRTFA, SPG16, TRIB3, SCAF1, SIGIRR, TRPV4, RXFP1, FBRS, CHST8,
GORASP1, SMURF2, IL25, WNK1, GGCT, NAA16, SUV39H2, SHCBP1, STN1, TRPM3, PDCD1LG2, SLC38A1, TLR10, FCRL4, LOXL4, NT5C1A, IL38, SPZ1, TUBA1C, HAVCR2, SYS1, INTS4, PRRT2, CDCA5, CARD16,
MMP21, H4C16, IL34, LRRC34, SPAAR, HFM1, APOBEC3A, PRSS55, IFNL3, NANOS2, STING1, FCRL6, ACTBL2, LINC01193, DNAAF3, FAM111B, ENHO, MIR130B, MIR142, MIR145, MIR146A, MIR17, MIR200C, MIR206, MIR26B,
MIR30A, MIR17HG, POTEKP, MIR135B, MIR151A, PLF, KIR2DL5B, H4C15, MIR202, MIR193B, MIR483, POTEM, NCF1, LGALS7B, MIR542, MIR618, TSPY3, POTEF, MIR708, C20orf181, CD24, TSPY10, MIR3606, OTUD6B-AS1, MIR5196,
APOBEC3A_B, PGR-AS1, UPK3B, MTCO2P12, H3P8
